# double-stranded DNA binding

Organism: Caenorhabditis elegans
Source: Gene Ontology annotations
Aspect: molecular function
Further genes annotated only to more specific terms: 549
Evidence codes: IBA biological aspect of ancestor; IDA direct assay; IEA electronic annotation; ISS sequence or structural similarity; NAS non-traceable author statement

Binding to double-stranded DNA.

Genes annotated directly (17):
- baf-1 (Barrier-to-autointegration factor 1): enables, ISS PMID:10908652
- C27F2.10 (PCI domain-containing protein 2 homolog): enables, IEA; IBA
- crn-5 (Exosome complex component RRP46 homolog): enables, IDA PMID:20660080
- elt-2 (Transcription factor elt-2): enables, IDA PMID:14573471
- elt-4 (putative transcription factor elt-4): enables, IDA PMID:14573471
- eor-1 (C2H2-type domain-containing protein;Zinc finger protein): enables, IEA
- F21D5.5 (uncharacterized protein): enables, IDA PMID:14623111
- hmg-5 (HMG box-containing protein 5): enables, IDA (occurs in mitochondrion) PMID:21258070
- lag-1 (Suppressor of hairless protein homolog): enables, IDA PMID:15297877; IDA PMID:9003776
- lin-14 (Protein lin-14): enables, IDA PMID:16314527
- mcm-10 (Protein MCM10 homolog): enables, IEA
- nlp-31 (QWGYGGY-amide): enables, IDA PMID:27672387
- plp-1 (Transcriptional activator plp-1): enables, IDA PMID:14623111
- R03H10.6 (Replication protein A OB domain-containing protein): enables, IDA PMID:14623111
- rad-51 (DNA repair protein RAD51 homolog): enables, IDA PMID:20122407; IEA; IBA
- rha-1 (ATP-dependent RNA helicase A;RNA helicase): enables, ISS
- Y43C5A.3 (FIP (Fungus-Induced Protein) Related): enables, IDA PMID:27672387

Genes annotated directly: contributes to, IBA (6):
cku-70, cku-80, him-14, msh-2, msh-5, msh-6

Genes annotated directly: enables, IBA (14):
- tdpo-1 (Tyrosyl-DNA phosphodiesterase 1;UBC core domain-containing protein;putative tyrosyl-DNA phosphodiesterase)
- hil-1 (Histone H1.X)
- camt-1 (Calmodulin-binding transcription activator homolog 1)
- hil-3 (Histone H1.3)
- hil-2 (Histone H1.2)
- hil-4 (Histone H1.4)
- set-8 (SET domain-containing protein)
- hil-6 (Putative histone H1.6)
- set-23 (putative histone-lysine N-methyltransferase set-23)
- dxbp-1 (DNA/RNA-binding protein Kin17 WH-like domain-containing protein)
- smc-3 (Structural maintenance of chromosomes protein 3)
- set-25 (Histone-lysine N-methyltransferase set-25)
- hil-5 (Histone H1.5)
- his-24 (Histone 24)

Complexes and other annotated entities (2):
- BAF chromatin remodeling complex: enables, NAS PMID:23457234
- PBAF chromatin remodeling complex: enables, NAS PMID:24421384

Identifier: GO:0003690
Synonyms: dsDNA binding
Parent terms: is a DNA binding
Child terms with annotated genes: double-stranded telomeric DNA binding (4); mismatched DNA binding (6); ATP-dependent topological DNA co-entrapment activity (1); sequence-specific double-stranded DNA binding (550)
